Aedes albopictus: curated Gene Ontology annotations
Source: UniProt-GOA
Evidence codes: IDA direct assay; ISS sequence or structural similarity

hematophagy (biological process, GO:0140106)
- Q5MIT9 (Aegyptin-like protein): involved in, IDA PMID:33612723

ribosomal small subunit biogenesis (biological process, GO:0042274)
- RpS6 (Small ribosomal subunit protein eS6): involved in, ISS

venom-mediated suppression of blood coagulation (biological process, GO:0044470)
- Q5MIT9: involved in, IDA PMID:33612723

cytoplasm (cellular component, GO:0005737)
- RpS6: located in, ISS

small-subunit processome (cellular component, GO:0032040)
- RpS6: part of, ISS

IgE binding (molecular function, GO:0019863)
- Q5MIT9: enables, IDA PMID:32099589
